Organism: Macaca mulatta
Source: Gene Ontology annotations
Aspect: molecular function
Evidence codes: IEA electronic annotation

Genes annotated directly (2):
- ALB (albumin): enables, IEA
- SLC3A2 (solute carrier family 3 member 2): enables, IEA

Further genes annotated to more specific terms (29):
A0A5F8A5R9 ACE2 AXL CD209 CD4 CD81 CLDN1 CLDN6 CLEC4G CLEC5A DAG1 DPP4 GPR15 HYAL2 ILF3 LOC714190 LRP1 LRP4 MYH10 MYH9 NECTIN1 PVR SIVA1 SLAMF1 SLC20A2
SLC7A1 TYRO3 VLDLR XPR1

GO term: exogenous protein binding
Binding to a protein or protein complex from a different species, for example a pathogen molecule binding to a host protein.
Identifier: GO:0140272
Parent terms: is a protein binding
Child terms with annotated genes: virus receptor activity (29); virus coreceptor activity (1)
